PROX1
Homo sapiens, miEAA, NPInter mature

microRNAs (17):
- hsa-miR-374b-3p
- hsa-miR-205-3p
- hsa-miR-3157-5p
- hsa-miR-574-3p
- hsa-miR-936
- hsa-miR-592
- hsa-miR-499a-3p
- hsa-miR-450b-3p
- hsa-miR-30a-3p
- hsa-miR-877-3p
- hsa-miR-133b
- hsa-miR-30d-3p
- hsa-miR-4274
- hsa-miR-133a-3p
- hsa-miR-1248
- hsa-miR-769-3p
- hsa-miR-3182
